Gene list: negative regulation of Notch signaling pathway (GO:0045746)
Species: Danio rerio
Database: FishEnrichr library GO Biological Process 2018
Set type: genes annotated to a Gene Ontology biological process

Genes (18):
arrb1, bloc1s2, chac1, crb2a, dlk2, fbxw7, gpr183a, mettl3, nedd4a, neurod1, nlk1, nrarpa, nrarpb, numbl, ptbp1a, tcima, uxt, ythdf2
